Organism: Danio rerio
Source: ZFIN single-gene phenotypes, by affected structure or process
Aspect: zebrafish anatomy

Genes whose perturbation gives this phenotype (3):
- smchd1 (structural maintenance of chromosomes flexible hinge domain containing 1): (decreased length) zf195Tg + CRISPR1-smchd1 (AB) ZDB-PUB-170110-3; (decreased length) zf195Tg + MO2-smchd1 (AB) ZDB-PUB-170110-3
- stil (STIL centriolar assembly protein): (neuron projection decreased branchiness) stil<da15/+> ZDB-PUB-000309-36; (neuron projection disorganized) stil<da15/+> ZDB-PUB-000309-36
- tcf12 (transcription factor 12): (decreased distribution) zf103Tg/+ + MO2-tcf12 ZDB-PUB-200706-3; (decreased distribution) zf103Tg/+ + MO1-tcf12 ZDB-PUB-200706-3; (axon decreased length) zf103Tg/+ + MO2-tcf12 ZDB-PUB-200706-3; 1 more

Phenotype: terminal nerve
The terminal nerve, located anterior to cranial nerve I, is comprised of a group of cells with somata adjacent to the olfactory bulb and processes that extend anteriorly to the olfactory epithelium and posteriorly to the telencephalon. In teleost fish an additional group of axons extends along the optic tract and delivers putative neuromodulators to the retina.  It is thought to develop from cranial neural crest.
Identifier: ZFA:0001356
Synonyms: nervus terminalis
Parent terms: is a cranial nerve
